Set: ints3
Organism: Homo sapiens
Source: Harmonizome dataset GeneRIF Biological Term Annotations
Set type: biological term
Association: gene-biological term associations from literature-supported statements describing functions of genes
Measurement: association by literature curation
integrator complex subunit 3. INTS3 is a subunit of the Integrator complex, which associates with the C-terminal domain of RNA polymerase II large subunit (POLR2A; MIM 180660) and mediates 3-prime end processing of small nuclear RNAs U1 (RNU1; MIM 180680) and U2 (RNU2; MIM 180690) (Baillat et al., 2005 [PubMed 16239144]). INTS3 is also a subunit of single-stranded DNA (ssDNA)-binding complexes involved in the maintenance of genome stability (Huang et al., 2009) [PubMed 19683501].[supplied by OMIM, Feb 2010] (NCBI Entrez Gene Database, 65123)

Genes (2):
INTS3, NABP2
